# PURB (purine rich element binding protein B)

Organism: Homo sapiens
Source: ChEA3 tissue library, fibroblast
Content: genes co-expressed with the factor in samples of this tissue

Co-expressed genes (300):
NUFIP2, SMCHD1, TRIO, TRIP12, IPO7, TASOR2, DDX6, MED13, TAOK1, ATP13A3, AFF4, PDS5A, SMG1, ARFGEF2, GSK3B, NCKAP1, AHCTF1, UHMK1, NUP153, UBE3C, MCL1, CAB39, NF1, SACS, MED13L,
PRKDC, ARHGEF12, TRAPPC10, XPO1, RLIM, TNPO1, YAP1, DOCK10, TEAD1, NRIP1, CDK12, NOTCH2, STRN, PANK3, PCNX1, FGF2, NR2C2, FRYL, TOPBP1, ANLN, UGGT1, PICALM, ICE1, ATP11B, PTPN14,
DYRK1A, NUP98, HNRNPU, PIP5K1A, RALGAPB, ZFP91, WDR82, NSD2, ETS1, PPP3R1, CLTC, SMCR8, RANBP2, IPO5, SUZ12, RNF169, OGFRL1, ETF1, DPY19L1, KLHL15, YWHAG, PAK2, TOP2A, DEK, KIF5B,
DHX9, CEP192, ZDHHC20, WDFY3, AHNAK, URB1, USP12, BRIP1, MET, PBRM1, DYNC1H1, PLEKHA2, DDX21, TRA2B, AGFG1, SP3, SMURF1, NEDD4, HNRNPK, AKAP11, CANX, HUWE1, SPAG9, TMPO, TM9SF3,
ANKLE2, NET1, DOCK9, RC3H2, ARPP19, RASSF8, ZZEF1, ABL2, UBP1, XPO6, THAP12, ATP2A2, TRRAP, FBXW11, KATNAL1, ARHGAP35, PTPRJ, AKT3, WNK1, CKAP5, BLTP2, HERC2, RNF145, STAG1, FEM1B,
RAD23B, HIPK1, RACGAP1, MTMR12, WWC2, LRRC59, KDM2A, OTUD4, PAFAH1B1, CDKN1B, FAM91A1, ACTR2, MCMBP, YOD1, DDX3X, DDX17, EPG5, ZNF367, MEX3C, USP24, WAPL, RBM12, PRKAA1, SPRED1, PHLPP2,
MTCL2, CRIM1, BPNT2, NUCKS1, CEP120, HEATR1, UBR3, DIP2B, KPNB1, DIDO1, DLG1, TLK2, UBR4, BNC1, ATXN1L, OPA1, POLR1A, ELK4, AP1G1, IQGAP1, EIF3A, ARHGAP11A, PPP4R2, RFWD3, MAPK1,
ERBIN, DNAJC13, NEMP1, MACF1, MYBL1, NUP155, ZKSCAN8, EIF4G1, POLQ, XPO4, SCRN1, HECTD1, TIPARP, LMNB2, CAMSAP2, MCM3AP, TOMM70, NFAT5, VIRMA, TRAM2, ARHGEF28, SLC7A1, GTF3C4, UBA2, TBC1D1,
ARHGAP5, WDR26, TENT4A, NECTIN3, LRRC58, TNKS, TMED8, AGPS, FAT1, FEZ2, NSD1, GNE, SETD7, DOCK7, SMG1P3, RBL1, SLCO1B3, SENP3, ZNF507, AP4E1, HNRNPUL2, HTT, ZNF664, SEC14L1, MBNL1,
GNB1, TANC2, EIF3B, NCOA3, BRD2, OXSR1, SEC24A, MTPN, LNPEP, ASXL1, PRP4K, ANAPC1, RP11-445J14.1, HASPIN, BRAF, CERS6, FRMD6, PPP4R1, CHD4, AC021106.1, UTP20, RTTN, CREB3L2, KMT2D, MICAL3,
ANKRD50, UBXN7, CDC42BPB, YME1L1, BIRC6, MLEC, TCF20, MED1, LRPPRC, FBXO30, NR1D2, HDLBP, FARP2, ANKRD17, SLC39A14, RPTOR, HAPSTR1, SLF2, RBM15, HOXD8, ERC1, CEP55, ECPAS, PRPF8, ABHD2,
ZFYVE9, ZBTB38, RBM12B, CNOT1, SPIRE1, ATRN, NCAPD3, PCGF5, ARHGAP21, ZC3H12C, PDLIM5, SRSF1, KIF11, RIF1, KIF13A, PRKD3, KIF1B, UBE3A, USP7, UTRN, FIGNL1, PIK3C2A, SMG1P1, LPGAT1, NIBAN1
